# PMC4943968 F3

Organism: Homo sapiens
Source: Enrichr library PFOCR Pathways 2023
Set type: genes read from a pathway figure of a published paper
Resource: https://pfocr.wikipathways.org/

Genes (16):
SMC3, SKP2, CDK7, ORC3, BUB3, E2F4, MDM2, CDK2, RAD21, DBF4, SMAD4, PCNA, MCM2, MCM4, CDC45, MCM7

Study: PMC4943968
